Organism: Homo sapiens
Source: Human Phenotype Ontology gene annotations

Genes with this phenotype in their diseases (2):
- CFHR5 (complement factor H related 5): C3 glomerulonephritis (OMIM:614809, 9/9)
- CFH (complement factor H): complement factor H deficiency (OMIM:609814)

Phenotype: Glomerular subendothelial electron-dense deposits
Electron dense deposits at the glomerular basement membrane,
Identifier: HP:0004746
Parent terms: is a Glomerular deposits
